GO term: indole-3-acetaldehyde reductase (NADPH) activity
Species: Candidozyma auris
Database: Gene Ontology annotations
Description: Catalysis of the reaction: indole-3-ethanol + NADP+ = (indol-3-yl)acetaldehyde + H+ + NADPH.
Identifier: GO:0047019
Parent terms: is a oxidoreductase activity, acting on the CH-OH group of donors, NAD or NADP as acceptor
Aspect: molecular function
Evidence codes: IEA electronic annotation

Genes annotated directly (1):
- B9J08_004941: enables, IEA
